Catalepsy
Homo sapiens, Harmonizome dataset DisGeNET Gene-Disease Associations

a condition characterized by inactivity, lack of response to stimuli, and a tendency to maintain an immobile posture; the limbs tend to remain in whatever position they are placed (waxy rigidity); occurs with some psychoses, nervous system drug toxicity, and other conditions (Mammalian Phenotype Ontology, MP_0002822)

Link: https://www.disgenet.org/browser/0/1/0/C0007370
Set type: disease
Association: gene-disease associations curated from genetic association studies
Measurement: genetic association by data aggregation from genome-wide association and other genetic association studies

Genes (42):
HTR1A, KTN1, PPP1R1B, NF2, SOD1, SLC17A8, POMC, CALCA, GFAP, TH, COX8A, CPOX, AGT, GRM4, CCK, FST, NTS, CSF3, PDE10A, FYN, ADORA1, DISC1, BFSP2, RPS19, WAS,
TPH2, COMT, DRD2, TAAR1, CNR1, CYP2D7, GPR37, GCG, DRD1, COX5A, CYP2D6, TRH, STS, FABP3, PRL, TST, BDNF
